Organism: Drosophila melanogaster
Source: FlyBase phenotype annotations (phenotypic class, or the anatomical structure affected)

Genes whose perturbation gives this phenotype (1):
- Egfr (Epidermal growth factor receptor): Egfr<top-CA> PMID:28306127; Egfr<f7> PMID:28306127

Phenotype: spiracular histoblast nest abdominal 1
Histoblast nest of abdominal segment 1. It forms an attachment between the epidermis and the spiracle in the larva (Hartenstein, 1993) and generates the spiracle and perispiracular epidermis of the adult during metamorphosis (Ninov et al., 2007).
Identifier: FBbt:00001827
Parent terms: is a spiracular histoblast nest abdominal; part of larval abdominal segment 1
